microRNA set: anaplastic large cell lymphoma
Species: Mus musculus
Database: miEAA, MNDR mature

microRNAs (1):
mmu-miR-155-5p
